Organism: Homo sapiens
Source: Human Reference Atlas ASCT+B tables
Organ: spleen
References: O’Malley, Dennis P., Tracy I. George, Attilio Orazi, and Susan L. Abbondanzo. 2009. Benign and Reactive Conditions of Lymph Node and Spleen. American Registry of Pathology. https://doi.org/10.55418/9781933477060.; https://doi.org/10.55418/9781933477060.

Protein markers (1):
CD11c+

Cell type: Dendritic Cell, spleen
Located in: Splenic Cord
